polymeric immunoglobulin receptor activity
Xenopus tropicalis, Gene Ontology annotations

Combining with a J-chain-containing polymeric immunoglobulin of the IgA or IgM isotypes via the Fc region, and transmitting the signal from one side of the membrane to the other to initiate a change in cell activity.

Identifier: GO:0001792
Parent terms: is a immunoglobulin receptor activity
Aspect: molecular function
Evidence codes: IMP mutant phenotype

Genes annotated directly (1):
- sarnp (SAP domain containing ribonucleoprotein): enables, IMP PMID:17237408
